Relations of Homo sapiens RCN2 in curated interaction databases, through Pathway Commons

RCN2 interacts with ADAMTS4 (BioGRID) [PMID 33961781]; AFG2A (BioGRID) [PMID 26472760]; AIM2 (IntAct/BioGRID) [PMID 25665578]; AKAP1 (BioGRID) [PMID 34079125]; AKT1 (IntAct/BioGRID) [PMID 31980649]; AMBRA1 (BioGRID) [PMID 30166453]; ANKRD28 (IntAct/BioGRID) [PMID 24255178]; ANKRD55 (BioGRID) [PMID 31620119]; APOE (BioGRID) [PMID 31536960]; ARAF (IntAct/BioGRID) [PMID 25852190, 29777862]; ARIH2 (BioGRID) [PMID 31253590]; ARMCX3 (BioGRID) [PMID 31536960]; ASB12 (BioGRID) [PMID 24337577]; ASB17 (BioGRID) [PMID 24337577]; ASB3 (BioGRID) [PMID 24337577]; ASPH (BioGRID) [PMID 31536960]; ASPM (IntAct/BioGRID) [PMID 26496610, 28436967]; ASXL1 (BioGRID) [PMID 32683582]; ATP5F1A (BioGRID) [PMID 31536960]; ATP5F1B (BioGRID) [PMID 31536960]; ATP6V1B2 (BioGRID) [PMID 31536960]; ATP6V1E1 (BioGRID) [PMID 31536960]; AURKA (BioGRID) [PMID 36736316]; AURKB (IntAct/BioGRID) [PMID 32707033]; BAG6 (IntAct/BioGRID/HPRD) [PMID 16169070].
RCN2 interacts with BAP1 (BioGRID) [PMID 34591877, 35446349]; BCKDHA (BioGRID) [PMID 31536960]; BIRC3 (BioGRID) [PMID 30948266]; BRD1 (BioGRID) [PMID 31753913]; BRD3 (BioGRID) [PMID 31753913]; BRD4 (BioGRID) [PMID 30554943]; BRD7 (BioGRID) [PMID 30940648]; BRD8 (BioGRID) [PMID 31753913]; BRD9 (BioGRID) [PMID 31753913]; BRPF3 (BioGRID) [PMID 31753913]; BTF3 (BioGRID) [PMID 33644029]; BTRC (BioGRID) [PMID 36199071]; CALR3 (BioGRID) [PMID 31056421, 34079125]; CALU (BioGRID) [PMID 34079125]; CANX (BioGRID) [PMID 31536960]; CBX1 (IntAct/BioGRID) [PMID 20360068]; CBX3 (IntAct/BioGRID) [PMID 27705803]; CBX5 (IntAct/BioGRID) [PMID 27705803]; CCNF (BioGRID) [PMID 36114006]; CD247 (IntAct) [PMID 24502978]; CDK5RAP2 (IntAct) [PMID 35709258]; CEP250 (BioGRID) [PMID 23443559]; CEP63 (IntAct) [PMID 35709258]; CEP76 (BioGRID) [PMID 23443559]; CFTR (IntAct/BioGRID) [PMID 17110338, 26618866, 29924966, 36012204].
RCN2 interacts with CGNL1 (IntAct/BioGRID) [PMID 30021884]; CHMP4C (BioGRID) [PMID 31586073]; CHST8 (BioGRID) [PMID 33961781]; CHSY3 (BioGRID) [PMID 33961781]; CIT (BioGRID) [PMID 31586073]; CLEC2B (BioGRID) [PMID 33961781]; CLN3 (BioGRID) [PMID 23464991]; CLN5 (BioGRID) [PMID 23464991]; CLPP (BioGRID) [PMID 31536960]; CNR2 (IntAct/BioGRID) [PMID 31616248]; COL6A1 (BioGRID) [PMID 31536960]; CORO1C (BioGRID) [PMID 31536960]; COX15 (IntAct/BioGRID) [PMID 29128334]; CRY1 (IntAct) [PMID 23133559]; CTBP1 (IntAct) [PMID 31041561]; CUL3 (IntAct/BioGRID) [PMID 21145461, 35563538]; CYB5A (BioGRID) [PMID 31536960]; CYC1 (BioGRID) [PMID 31536960]; CYLD (BioGRID) [PMID 27591049]; DDRGK1 (BioGRID) [PMID 32160526, 32807901]; DDX60 (IntAct/BioGRID) [PMID 30833792]; DKKL1 (BioGRID) [PMID 33961781]; DNAJB12 (BioGRID) [PMID 33957083]; DNAJB13 (BioGRID) [PMID 33957083]; DNAJB4 (BioGRID) [PMID 33957083].
RCN2 interacts with DNAJB5 (BioGRID) [PMID 33957083]; DNAJB9 (BioGRID) [PMID 33957083]; DNAJC1 (BioGRID) [PMID 33957083]; DNAJC10 (BioGRID) [PMID 33957083]; DNAJC11 (BioGRID) [PMID 33957083]; DNAJC12 (BioGRID) [PMID 33957083]; DNAJC15 (BioGRID) [PMID 33957083]; DNAJC19 (BioGRID) [PMID 33957083]; DNAJC25 (BioGRID) [PMID 33957083]; DNAJC28 (BioGRID) [PMID 33957083]; DNAJC30 (BioGRID) [PMID 33957083]; DRG2 (BioGRID) [PMID 33957083]; DUSP16 (IntAct/BioGRID) [PMID 28330616]; DYRK1A (BioGRID) [PMID 30979931]; ECPAS (BioGRID) [PMID 20682791]; EEF2 (BioGRID) [PMID 31536960]; EGFR (IntAct/BioGRID) [PMID 23956138, 35384245]; EGLN3 (BioGRID) [PMID 26972000]; EHMT2 (IntAct/BioGRID) [PMID 27705803]; EID1 (BioGRID) [PMID 26631746]; ELK1 (IntAct/BioGRID) [PMID 31980649]; EMC2 (BioGRID) [PMID 31536960]; EMC8 (BioGRID) [PMID 31536960]; EMID1 (BioGRID) [PMID 33961781]; EP300 (BioGRID) [PMID 33742100].
RCN2 interacts with ERN2 (IntAct/BioGRID) [PMID 32707033]; ESR1 (IntAct/BioGRID) [PMID 31527615]; ESR2 (BioGRID) [PMID 29509190]; ETV3 (IntAct/BioGRID) [PMID 35140242]; FAM20C (BioGRID) [PMID 32149426]; FAM210A (BioGRID) [PMID 26472760]; FBXO32 (BioGRID) [PMID 33462405]; FBXW7 (BioGRID) [PMID 33658012]; FGFR1 (BioGRID) [PMID 18022941]; FKBP10 (BioGRID) [PMID 31536960]; FKBP9 (BioGRID) [PMID 31536960]; FKBPL (IntAct) [PMID 25036637]; FRMD5 (IntAct/BioGRID) [PMID 24366813]; FZR1 (BioGRID) [PMID 33306668]; GABARAP (IntAct) [PMID 20562859]; GABARAPL1 (IntAct/BioGRID) [PMID 20562859, 32296183]; GABARAPL2 (IntAct/BioGRID) [PMID 20562859, 21900206, 32296183]; GABRA1 (BioGRID) [PMID 36030824]; GRK6 (IntAct/BioGRID) [PMID 32707033]; GTF2H4 (BioGRID) [PMID 31536960]; GZMH (BioGRID) [PMID 33961781]; HAUS2 (BioGRID) [PMID 23443559]; HDAC1 (IntAct/BioGRID) [PMID 31980649]; HDAC11 (IntAct/BioGRID) [PMID 23752268]; HMOX2 (BioGRID) [PMID 31536960].
RCN2 interacts with HOOK3 (BioGRID) [PMID 28718761]; HSF1 (BioGRID) [PMID 36339263]; HSPA12B (BioGRID) [PMID 33957083]; HSPA5 (IntAct/BioGRID) [PMID 24189400, 33957083]; HSPB1 (BioGRID) [PMID 30669930]; HTT (BioGRID) [PMID 22863883]; IFI16 (IntAct/BioGRID) [PMID 25665578, 31665637]; IFIT2 (IntAct/BioGRID) [PMID 21642987]; IGF1R (IntAct/BioGRID) [PMID 35384245]; ILF3 (BioGRID) [PMID 22939629]; ILK (IntAct/BioGRID) [PMID 25852190, 32707033]; IQCB1 (IntAct/BioGRID) [PMID 21565611]; IRS4 (IntAct/BioGRID) [PMID 25036637]; ITFG1 (BioGRID) [PMID 25437307]; KATNIP (IntAct) [PMID 26714646]; KCND3 (BioGRID) [PMID 17725712]; KCNK3 (IntAct) [PMID 36012204]; KLF16 (IntAct/BioGRID) [PMID 35140242]; KLF8 (IntAct/BioGRID) [PMID 35140242]; KLK15 (BioGRID) [PMID 33961781]; KPNA5 (IntAct) [PMID 25158218]; L1TD1 (IntAct) [PMID 25702638]; LACTB (BioGRID) [PMID 31536960]; LARP7 (BioGRID) [PMID 26725010, 29845934]; LATS1 (BioGRID) [PMID 35941108].
RCN2 interacts with LATS2 (BioGRID) [PMID 24255178]; LIMK2 (IntAct/BioGRID) [PMID 25852190]; LIN28A (IntAct) [PMID 34816099]; LONP1 (BioGRID) [PMID 31536960]; LRPPRC (BioGRID) [PMID 31536960]; LRRC59 (BioGRID) [PMID 31536960, 34079125]; LRRK2 (IntAct) [PMID 31046837]; MAGEA3 (BioGRID) [PMID 31267705]; MAP2K7 (IntAct/BioGRID) [PMID 32707033]; MAP3K1 (IntAct) [PMID 14743216]; MAPT (IntAct) [PMID 35063084]; MCM2 (BioGRID) [PMID 25963833]; MDM2 (IntAct) [PMID 20195357]; ME2 (BioGRID) [PMID 31536960]; MECOM (BioGRID) [PMID 30462309]; MFHAS1 (IntAct/BioGRID) [PMID 29513927]; MLF1 (IntAct) [PMID 25036637]; MLF2 (IntAct) [PMID 25036637]; MNDA (IntAct/BioGRID) [PMID 25665578]; MOB3C (BioGRID) [PMID 37536630]; MYCN (BioGRID) [PMID 35013218]; MYO3B (IntAct/BioGRID) [PMID 32707033]; NDUFA5 (BioGRID) [PMID 31536960]; NDUFA8 (BioGRID) [PMID 31536960]; NDUFB10 (BioGRID) [PMID 31536960].
RCN2 interacts with NDUFS1 (BioGRID) [PMID 31536960]; NDUFS3 (BioGRID) [PMID 31536960]; NDUFS6 (BioGRID) [PMID 31536960]; NDUFS7 (BioGRID) [PMID 31536960]; NDUFS8 (BioGRID) [PMID 31536960]; NDUFV1 (BioGRID) [PMID 31536960]; NINL (BioGRID) [PMID 26485645]; NIPSNAP1 (BioGRID) [PMID 31536960]; NME2 (BioGRID) [PMID 31980649]; NNT (BioGRID) [PMID 31536960]; NOP56 (BioGRID) [PMID 34079125]; NOS2 (BioGRID) [PMID 23438482]; NPAS1 (BioGRID) [PMID 33961781]; NPTX1 (HPRD) [PMID 9261167, 10748068]; NPTX2 (HPRD) [PMID 9261167, 10748068]; NPTXR (HPRD) [PMID 9261167]; OGT (BioGRID) [PMID 32994395]; P2RY6 (IntAct/BioGRID) [PMID 30833792]; P4HA1 (BioGRID) [PMID 31536960]; P4HB (BioGRID) [PMID 31536960]; PAK1 (IntAct/BioGRID) [PMID 31980649]; PAN2 (BioGRID) [PMID 23398456]; PDHA1 (BioGRID) [PMID 31536960]; PDIA4 (BioGRID) [PMID 34079125]; PHB1 (BioGRID) [PMID 27025967, 31536960].
RCN2 interacts with PHF19 (IntAct/BioGRID) [PMID 27705803]; POC5 (IntAct) [PMID 35709258]; PODN (BioGRID) [PMID 33961781]; POR (BioGRID) [PMID 31536960]; PPEF2 (IntAct/BioGRID) [PMID 27880917]; PRDM16 (BioGRID) [PMID 30462309]; PRDX4 (BioGRID) [PMID 31536960]; PRG2 (BioGRID) [PMID 33961781]; PRKCE (IntAct/BioGRID) [PMID 31980649]; PRKCG (IntAct/BioGRID) [PMID 31980649]; PRKCI (IntAct/BioGRID) [PMID 31980649]; PRKCZ (IntAct/BioGRID) [PMID 31980649]; PRKN (BioGRID) [PMID 24244333, 35509820]; PTPN1 (BioGRID) [PMID 28675297]; PTPN9 (BioGRID) [PMID 28675297]; PXN (IntAct) [PMID 7624774]; PYCR1 (BioGRID) [PMID 31536960]; PYHIN1 (IntAct/BioGRID) [PMID 25665578]; RAF1 (BioGRID) [PMID 36244648]; RBM39 (BioGRID) [PMID 28302793]; RBX1 (BioGRID) [PMID 30349055]; RC3H2 (BioGRID) [PMID 30209976]; RECQL4 (BioGRID) [PMID 29229926, 34921745]; RIGI (BioGRID) [PMID 32513696]; RIN3 (IntAct/BioGRID) [PMID 32552912].
RCN2 interacts with RIPK1 (IntAct) [PMID 14743216]; RNF113A (BioGRID) [PMID 35819319]; RUFY1 (BioGRID) [PMID 36282215]; RYBP (IntAct) [PMID 34316702]; SDF4 (BioGRID) [PMID 31536960]; SEC61B (BioGRID) [PMID 34079125]; SFXN1 (BioGRID) [PMID 22939629]; SLC15A3 (IntAct/BioGRID) [PMID 30833792]; SLC16A11 (IntAct) [PMID 28666119]; SLC25A24 (BioGRID) [PMID 31536960]; SLC2A3 (BioGRID) [PMID 31536960]; SMARCA2 (BioGRID) [PMID 31753913]; SNAI1 (BioGRID) [PMID 29331416]; SNX27 (BioGRID) [PMID 34315543]; SOCS1 (IntAct/BioGRID) [PMID 31980649]; SP1 (IntAct/BioGRID) [PMID 35140242]; SP100 (BioGRID) [PMID 31753913]; SP7 (IntAct/BioGRID) [PMID 35140242]; SPRTN (BioGRID) [PMID 23254330, 33567341]; SQSTM1 (BioGRID) [PMID 26043024]; STIP1 (BioGRID) [PMID 33239621]; STK40 (BioGRID) [PMID 28089446]; STUB1 (IntAct) [PMID 32814053]; SYNE3 (BioGRID) [PMID 34079125]; TAF1 (BioGRID) [PMID 31753913].
RCN2 interacts with TCTN1 (IntAct/BioGRID) [PMID 26638075]; TCTN3 (IntAct/BioGRID) [PMID 26638075]; TESK1 (IntAct/BioGRID) [PMID 32707033]; TFDP1 (IntAct/BioGRID) [PMID 27705803]; TFPT (BioGRID) [PMID 33961781]; TGOLN2 (BioGRID) [PMID 35696571]; TMEM106B (BioGRID) [PMID 33545068]; TNFRSF1A (IntAct) [PMID 14743216]; TNFRSF1B (IntAct) [PMID 14743216]; TNIP2 (BioGRID) [PMID 27609421]; TP53 (BioGRID) [PMID 23443559]; TRADD (IntAct) [PMID 14743216]; TRAF1 (IntAct) [PMID 14743216]; TRAF6 (IntAct) [PMID 14743216, 17353931]; TRIM31 (BioGRID) [PMID 34650049]; TRIM33 (BioGRID) [PMID 31753913]; TRIM66 (BioGRID) [PMID 31753913]; TRIM67 (BioGRID) [PMID 36215168]; TUBA1C (IntAct/BioGRID) [PMID 26496610]; TUBGCP3 (BioGRID) [PMID 23443559]; TUFM (BioGRID) [PMID 31536960]; UBE2M (BioGRID) [PMID 28581483]; UBE2O (BioGRID) [PMID 36273042]; UBE3A (IntAct) [PMID 7624774]; UFL1 (BioGRID) [PMID 32807901].
RCN2 interacts with UNC93B1 (IntAct/BioGRID) [PMID 30833792]; UNG (IntAct) [PMID 32814053]; UQCRC2 (BioGRID) [PMID 31536960]; UQCRH (BioGRID) [PMID 31536960]; VAPA (BioGRID) [PMID 34079125]; VCP (BioGRID) [PMID 31536960]; VDAC1 (IntAct/BioGRID) [PMID 29128334]; VEGFD (BioGRID) [PMID 33961781]; VIRMA (BioGRID) [PMID 29507755]; WDR76 (BioGRID) [PMID 31353912]; XPO1 (BioGRID) [PMID 21988832]; YWHAE (BioGRID) [PMID 20462248]; ZNF217 (BioGRID) [PMID 27684187]; ZNF462 (IntAct/BioGRID) [PMID 27705803]; ZRANB1 (BioGRID) [PMID 35944360].